Organism: Mus musculus
Source: Gene Ontology annotations
Aspect: biological process
Evidence codes: IDA direct assay; IMP mutant phenotype

Genes annotated directly (8):
- Dlx5 (distal-less homeobox 5): acts upstream of or within, IMP PMID:25937343
- Mir200a (microRNA 200a): acts upstream of or within, IDA PMID:25937343
- Mir200b (microRNA 200b): acts upstream of or within, IDA PMID:25937343
- Mir200c (microRNA 200c): acts upstream of or within, IDA PMID:25937343
- Mir376a (microRNA 376a): acts upstream of or within, IDA PMID:25937343
- Mir9-1 (microRNA 9-1): acts upstream of or within, IDA PMID:25937343
- Mir9-2 (microRNA 9-2): acts upstream of or within, IDA PMID:25937343
- Mir9-3 (microRNA 9-3): acts upstream of or within, IDA PMID:25937343

Further genes annotated to more specific terms (2):
- Lhx9 (LIM homeobox protein 9)
- Evx1 (even-skipped homeobox 1)

GO term: interneuron axon guidance
The process in which the migration of an axon growth cone of an interneuron is directed to a specific target site in response to a combination of attractive and repulsive cues. An interneuron is any neuron which is not motor or sensory. Interneurons may also refer to neurons whose axons remain within a particular brain region, as contrasted with projection neurons which have axons projecting to other brain regions.
Identifier: GO:0097376
Parent terms: is a axon guidance
Child terms with annotated genes: spinal cord interneuron axon guidance (2)
